Organism: Caenorhabditis elegans
Source: WormEnrichr library Phenotypes WormBase 2018
Set type: genes associated with a phenotype

Genes (16):
cyk-1, pat-2, pat-6, mtm-3, deb-1, asd-2, apy-1, pat-11, unc-112, pat-12, pat-3, pat-9, pat-4, unc-60, unc-52, vpr-1

Gene list: body wall muscle actin organization defective WBPhenotype:0001570
